PMC8481886-Table 2.xlsx-A Subsets-Common MSC AF MSC UdRPC MSC
Homo sapiens, Enrichr library Rummagene transcription factors

Study: PMC8481886
Set type: gene sets mined from supplementary tables of open-access papers
Resource: https://rummagene.com/

Genes (520):
AARS1, ABRAXAS1, ABRAXAS2, ADAMTSL1, ADORA1, ADPRS, ADSS2, AIF1L, AIRE, ANKRD37, ANTKMT, AOPEP, APBB1IP, ARHGAP45, ARMH3, ARMH4, ASPHD2, ATG101, ATP23, ATP5F1A, ATP5F1B, ATP5F1C, ATP5F1D, ATP5F1E, ATP5F1EP2,
ATP5IF1, ATP5MC1, ATP5MC2, ATP5MC3, ATP5ME, ATP5MF, ATP5MG, ATP5MGL, ATP5MJ, ATP5MK, ATP5PB, ATP5PD, ATP5PF, ATP5PO, ATPSCKMT, AUTS2, B3GLCT, BABAM2, BEX3, BICRA, BIRC3, BMERB1, BOLA2, BOLA2B, BORCS7,
BPNT2, BUD23, CA12, CAPN15, CARD14, CARD19, CARS1, CAVIN1, CAVIN3, CCAR2, CCDC186, CCDC32, CCDC9B, CCN1, CCN2, CCNQ, CCT6B, CDIN1, CDRT4, CEMIP2, CENATAC, CEP295, CEP43, CERT1, CFAP119,
CFAP20, CFAP298, CFAP300, CFAP36, CFAP97, CIAO2A, CIAO2B, CIAO3, CIBAR1, CILK1, CIPC, CLBA1, CMTR1, CMTR2, CNIH1, CNOT9, COP1, CPEB3, CPTP, CRAMP1, CTSL, CTSV, CTXN1, CYBC1, CYFIP2,
CYREN, CYRIB, CZIB, DARS1, DBNDD1, DCLK1, DCPH1, DELE1, DENND10, DENND10P1, DENND11, DENND2B, DEXI, DGLUCY, DHRS11, DIPK1A, DIPK2A, DMAC1, DMAC2, DMAC2L, DNAAF5, DOP1B, DSP, DTNBP1, DUS2,
DUSP28, DUSP8, DXO, DYNC2I1, DYNC2I2, DYNLT2B, ECPAS, EDRF1, EEF1AKMT1, EEF2KMT, EIPR1, ELMO1, ELOA, ELOB, ELOC, ENDOG, ENTR1, EOLA1, EOLA2, EPB41L4A, EPOP, EPRS1, ERMARD, ERO1A, ESS2,
ETFRF1, FAAP100, FAAP20, FAM110A, FAM174C, FAM234A, FAM234B, FAM86B1, FAM86B2, FBH1, FCSK, FDX2, FEM1A, FLVCR2, FOXC1, FOXC2, FRS3, GARRE1, GATD1, GATD3, GCN1, GET1, GET3, GFUS, GJC2,
GLMP, GNRH1, GOLM2, GON7, GPALPP1, GPAT4, GPER1, GRAMD2B, GRK2, GSDME, H1-0, H1-10, H1-2, H2AC18, H2AC19, H2AC25, H2AC4, H2AC8, H2AX, H2AZ1, H2BC13, H2BC5, H3-3A, H3-5, HACD1,
HACD2, HACD3, HACD4, HARS1, HCST, HDGFL3, HDHD5, HIKESHI, HMCES, HOXA10, HOXA6, HOXA9, HOXC13, HOXC6, HPF1, IARS1, ICA1, ICE1, ICE2, IFTAP, ILRUN, INTS11, IRAK2, ITGA10, ITIH5,
ITPRID2, JADE1, JADE2, JADE3, JPT1, KARS1, KATNIP, KCNK3, KCNK4, KCNMB2, KCNN4, KHDC4, KIFBP, KMT5A, KMT5B, KYAT3, LDAH, LHFPL6, LILRA1, LILRA2, LILRA3, LILRA4, LILRA6, LILRB1, LILRB2,
LILRB5, LMTK1, LNPK, LRRC8E, LTO1, LYPD1, MACIR, MACO1, MACROH2A1, MAP3K20, MARCHF2, MARCHF5, MARCHF6, MARCHF7, MARF1, MCRIP1, MCRIP2, MCUB, METTL13, METTL26, METTL27, MGAT2, MICOS13, MIEF1, MIGA1,
MIGA2, MINDY1, MINDY2, MINDY3, MMUT, MRE11, MRM2, MRM3, MRPL57, MRPL58, MRTFA, MT1X, MT2A, MTERF1, MTERF3, MTHFS, MTRES1, MTREX, MTURN, MUC1, MYDGF, MYG1, NAA38, NANOS3, NAPRT,
NARS1, NAXD, NAXE, NCBP3, NECTIN2, NECTIN3, NEMP1, NHS, NIBAN2, NIFK, NIPSNAP2, NKAPD1, NKX3-1, NOCT, NOP53, NRDC, NSMCE3, NTAQ1, NUP42, OBI1, OGA, OTULIN, P3H1, P3H2, P3H3,
PABPC1, PABPC3, PACC1, PALM2AKAP2, PANX2, PAQR4, PAXX, PCNX1, PCNX2, PCNX3, PDE4A, PEDS1, PEDS1-UBE2V1, PHETA1, PIGY, PIP4P1, PIP4P2, PLEKHN1, PLPBP, PLPP1, PLPP3, PLPP4, PLPP5, PLPP6, PLPPR2,
POGLUT2, POGLUT3, POLQ, POLR1F, POLR1H, POLR2J, POLR2J2, POLR2J3, PPP4R3B, PRELID3A, PRICKLE4, PRIMPOL, PRKCD, PRMT9, PRORP, PRRT3, PRUNE1, PTPA, PTPRF, PTRH1, PUM3, PXYLP1, PYM1, QTRT2, RAB29,
RAB5IF, RACK1, RAMAC, RAMACL, RARS1, RASSF5, RBIS, RBKS, RBSN, RELCH, RETREG2, RETREG3, REX1BD, RFESD, RFLNB, RFX1, RIDA, RIOX1, RIOX2, RIPOR1, RITA1, RMC1, RO60, RSRP1, RTL6,
RTL8A, RTL8B, RTL8C, RTRAF, RUSF1, RXYLT1, SARAF, SATB2, SCO2, SDHAF3, SDHAF4, SELENOF, SELENOK, SELENOM, SELENON, SELENOO, SELENOT, SELENOW, SEPTIN10, SEPTIN11, SEPTIN6, SEPTIN9, SF3B6, SGF29, SGO2,
SHANK3, SHFL, SHLD2, SHROOM4, SHTN1, SINHCAF, SLC16A12, SLC22A23, SLC22A4, SLC31A2, SLC49A4, SLC4A5, SLC66A2, SLC66A3, SLC71A1, SLC71A2, SLC8B1, SLF2, SMIM29, SNU13, SNX22, SP2, SPART, SPIDR, SPOUT1,
SPRING1, SPRN, SPSB3, SQOR, SRPRA, STC1, STING1, STK26, STN1, SUGCT, SUSD6, SUV39H1, SVBP, SYT15, SYT15B, TARS1, TBC1D31, TBCE, TCAF1, TCEAL9, TENT2, TENT4B, TENT5A, THAP12, TIGAR,
TIMM29, TLCD3A, TLCD5, TLE5, TMEM131L, TMEM250, TMEM263, TMEM267, TMEM268, TMEM94, TOMM70, TRAPPC14, TRIM66, TRIR, TRMO, TSPAN10, TUT4, TUT7, UFD1, UQCC1, UQCC3, UQCRH, UQCRHL, UTP11, UTP4,
VAMP8, VARS1, VIRMA, VPS26C, VPS35L, VPS37D, WARS1, WASHC3, WASHC5, WDCP, YARS1, ZCWPW1, ZFPM1, ZNF112, ZNF213, ZNF593, ZNF653, ZNRD2, ZPR1, ZUP1
